Organism: Saccharomyces cerevisiae S288C
Source: Gene Ontology annotations
Aspect: biological process
Evidence codes: IBA biological aspect of ancestor; IDA direct assay; IEA electronic annotation

Genes annotated directly (3):
- POS5 (NADH kinase): involved in, IDA PMID:12727869; IEA
- UTR1 (NADH/NAD(+) kinase): involved in, IDA PMID:11425472; IDA PMID:15978040; IEA; IBA
- YEF1 (NADH/NAD(+) kinase): involved in, IDA PMID:15978040; IEA; IBA

GO term: NADP+ biosynthetic process
The chemical reactions and pathways resulting in the formation of nicotinamide adenine dinucleotide phosphate (NADP+) from NAD+. NADP+ is a coenzyme that interconverts with its reduced form, NADPH, in many redox and biosynthetic reactions.
Identifier: GO:0006741
Synonyms: NADP (oxidized) biosynthesis; NADP (oxidized) biosynthetic process; NADP (reduced) biosynthesis; NADP (reduced) biosynthetic process; NADP anabolism; NADP biosynthesis
Parent terms: is a purine nucleotide biosynthetic process; is a NADP+ metabolic process; is a nicotinamide nucleotide biosynthetic process; is a NAD+ metabolic process
